# Bartter disease type 3

Organism: Mus musculus
Source: Alliance of Genome Resources disease annotations
Evidence codes: IEA electronic annotation; TAS traceable author statement

A Bartter disease that has material basis in homozygous or compound heterozygous mutation in the kidney chloride channel B gene (CLCNKB) on chromosome 1p36.

Associated genes (2):
- Clcnka (chloride channel, voltage-sensitive Ka): implicated via orthology, IEA based on CLCNKB (Hsa)
- Clcnkb (chloride channel, voltage-sensitive Kb): implicated via orthology, IEA based on CLCNKB (Hsa) | implicated, TAS (Clcnkb<em1Haca>) PMID:27421685

Identifier: DOID:0110144
Synonyms: BARTS3; Bartter syndrome, classic; Bartter syndrome, type 3
Parent terms: is a Bartter disease
